# abnormal blood-inner ear barrier function

Organism: Mus musculus
Source: Mouse Genome Informatics, Mammalian Phenotype annotations of single-gene genotypes

anomaly in the function of the group of barriers and transport systems which regulate the transport of various substances from blood to inner ear tissue and maintain the microhomeostasis and functional integrity of the inner ear; the endothelial cells of the inner ear blood capillaries, linked to each other by tight junctions, represent the main component of the blood-inner ear barrier

Genes whose perturbation gives this phenotype (2):
- Gjb6 (gap junction protein, beta 6): Gjb6<tm1Kwi>/Gjb6<tm1Kwi> PMID:17400755
- Abcb1a (ATP-binding cassette, sub-family B member 1A): Abcb1a<tm1Bor>/Abcb1a<tm1Bor> PMID:10661503

Identifier: MP:0004999
Parent terms: is a abnormal blood vessel physiology; is a abnormal ear physiology
